Organism: Mus musculus
Source: miEAA, GO Annotations indirect mature

microRNAs (124):
mmu-miR-34b-5p, mmu-miR-466a-3p, mmu-miR-106b-5p, mmu-miR-466l-5p, mmu-miR-150-5p, mmu-miR-669c-3p, mmu-miR-205-5p, mmu-miR-223-3p, mmu-miR-466d-5p, mmu-miR-9-5p, mmu-miR-15a-5p, mmu-miR-3087-3p, mmu-miR-297a-5p, mmu-miR-7b-5p, mmu-miR-466i-3p, mmu-miR-1906, mmu-miR-669n, mmu-miR-599, mmu-miR-297b-3p, mmu-miR-125b-5p, mmu-miR-3113-5p, mmu-miR-188-5p, mmu-miR-181a-5p, mmu-miR-362-3p, mmu-miR-3471,
mmu-miR-3064-5p, mmu-miR-484, mmu-miR-183-5p, mmu-miR-694, mmu-miR-466f-3p, mmu-miR-101b-3p, mmu-miR-376b-3p, mmu-miR-668-3p, mmu-miR-142a-5p, mmu-miR-342-3p, mmu-miR-1896, mmu-miR-466o-3p, mmu-miR-5134-5p, mmu-miR-743b-3p, mmu-miR-93-5p, mmu-miR-669f-3p, mmu-miR-665-3p, mmu-miR-130a-3p, mmu-miR-466q, mmu-miR-128-3p, mmu-miR-467f, mmu-miR-7a-5p, mmu-miR-344-3p, mmu-miR-804, mmu-miR-466m-3p,
mmu-miR-3473a, mmu-miR-1907, mmu-miR-149-5p, mmu-miR-1970, mmu-miR-199a-3p, mmu-miR-298-5p, mmu-miR-5123, mmu-miR-501-5p, mmu-miR-17-5p, mmu-miR-30e-5p, mmu-miR-296-5p, mmu-miR-125a-5p, mmu-miR-129-5p, mmu-miR-743a-3p, mmu-miR-99b-5p, mmu-miR-466b-3p, mmu-miR-322-5p, mmu-let-7b-5p, mmu-miR-122-5p, mmu-miR-1b-5p, mmu-miR-503-5p, mmu-miR-882, mmu-miR-466n-5p, mmu-miR-132-3p, mmu-miR-666-3p,
mmu-miR-214-3p, mmu-miR-710, mmu-miR-212-3p, mmu-miR-466p-3p, mmu-miR-182-5p, mmu-miR-466d-3p, mmu-miR-185-5p, mmu-miR-467g, mmu-miR-466c-3p, mmu-miR-155-5p, mmu-miR-26a-5p, mmu-miR-195a-5p, mmu-miR-194-5p, mmu-miR-3085-3p, mmu-miR-16-5p, mmu-miR-24-3p, mmu-miR-5101, mmu-miR-370-3p, mmu-miR-3473c, mmu-miR-592-5p, mmu-miR-212-5p, mmu-miR-329-3p, mmu-miR-497a-5p, mmu-miR-101a-3p, mmu-miR-709,
mmu-miR-124-3p, mmu-miR-3470b, mmu-miR-491-5p, mmu-miR-340-5p, mmu-miR-3065-5p, mmu-miR-377-3p, mmu-miR-29b-1-5p, mmu-miR-466k, mmu-miR-106a-5p, mmu-miR-301b-3p, mmu-miR-466e-3p, mmu-miR-425-5p, mmu-miR-19a-3p, mmu-miR-20a-5p, mmu-miR-335-3p, mmu-miR-342-5p, mmu-miR-362-5p, mmu-miR-204-5p, mmu-miR-15b-5p, mmu-miR-466i-5p, mmu-miR-684, mmu-miR-324-3p, mmu-miR-495-3p, mmu-miR-1192

microRNA set: phosphorylation (GO:0016310)
